Organism: Arabidopsis thaliana
Source: miEAA, miRBase Seed family mature

microRNAs (2):
ath-miR166b-5p, ath-miR166a-5p

microRNA set: GACUGUU
